Organism: Homo sapiens
Source: Gene Ontology annotations
Aspect: biological process
Evidence codes: IDA direct assay

Genes annotated directly (3):
- PLEK (pleckstrin): involved in, IDA PMID:7559487
- SERPINE1 (serpin family E member 1): involved in, IDA PMID:8626514
- SNCA (synuclein alpha): involved in, IDA PMID:12239163

GO term: negative regulation of thrombin-activated receptor signaling pathway
Any process that stops, prevents, or reduces the frequency, rate or extent of thrombin-activated receptor protein signaling pathway activity. A thrombin receptor signaling pathway is the series of molecular signals generated as a consequence of a thrombin-activated receptor binding to one of its physiological ligands.
Identifier: GO:0070495
Synonyms: negative regulation of thrombin receptor signaling pathway
Parent terms: is a negative regulation of G protein-coupled receptor signaling pathway; is a regulation of thrombin-activated receptor signaling pathway
Regulates: negatively regulates thrombin-activated receptor signaling pathway
